Organism: Rattus norvegicus
Source: Alliance of Genome Resources disease annotations
Evidence codes: IEA electronic annotation

Associated genes (1):
- Idua (alpha-L-iduronidase): marker via orthology, IEA based on IDUA (Hsa) | implicated via orthology, IEA based on IDUA (Hsa), Idua (Dme), Idua (Mmu)

Disease: mucopolysaccharidosis I
A mucopolysaccharidosis characterized by a deficiency of the lysosomal enzyme alpha-L-iduronidase.
Identifier: DOID:12802
Synonyms: alpha‑L‑iduronidase deficiency; Hurler Scheie Syndrome; IDUA-RELATED CONDITION; iduronidase deficiency disease; Lipochondrodystrophies; Lipochondrodystrophy
Parent terms: is a mucopolysaccharidosis
Child terms with annotated genes: Scheie syndrome (1); mucopolysaccharidosis Ih/s (1); mucopolysaccharidosis Ih (1)
